Organism: Homo sapiens
Source: DSigDB
Evidence: PubChem bioassay activity

Targets (4):
- CYP2C19 (cytochrome P450 family 2 subfamily C member 19)
- DRD3 (dopamine receptor D3)
- GFER (growth factor, augmenter of liver regeneration)
- TDP1 (tyrosyl-DNA phosphodiesterase 1): Potency 23.1093 uM

Compound: CHEMBL590511
